positive regulation of endothelin production
Bos taurus, Gene Ontology annotations

Any process that activates or increases the frequency, rate or extent of endothelin production.

Identifier: GO:1904472
Synonyms: up regulation of endothelin secretion; up-regulation of endothelin secretion; upregulation of endothelin secretion
Parent terms: is a positive regulation of cytokine production; is a regulation of endothelin production
Regulates: positively regulates endothelin production
Aspect: biological process
Evidence codes: IEA electronic annotation

Genes annotated directly (1):
- AGER (advanced glycosylation end-product specific receptor): involved in, IEA
